Organism: Homo sapiens
Source: miEAA, NPInter mature

microRNAs (1):
hsa-miR-149-3p

microRNA set: ELMSAN1
